# BCKDK (branched chain keto acid dehydrogenase kinase)

Organism: Homo sapiens
Source: KEA3, NetworKIN library
Content: substrates predicted by NetworKIN

Predicted substrates (10):
ARID4B PDHX BCKDK BCKDHA TRAF4 ARAF CKB SUMO1 PDHA2 BCKDHB
